Organism: Homo sapiens
Source: Probes & Drugs

Targets (4):
- NR1I2 (nuclear receptor subfamily 1 group I member 2): cellular pActivity 6.0
- NR1H2 (nuclear receptor subfamily 1 group H member 2): cellular pActivity 7.92
- NR1H3 (nuclear receptor subfamily 1 group H member 3): cellular pActivity 7.63
- RXRA (retinoid X receptor alpha): cellular pActivity 7.72

Compound: BMS-852927
